Disease: PALB2-related cancer predisposition
Species: Homo sapiens
Database: GenCC gene-disease validity submissions
Identifier: MONDO:0700272

Genes (1):
- PALB2 (partner and localizer of BRCA2): definitive (autosomal dominant, ClinGen) PMID:16793542 PMID:17200668
